Organism: Homo sapiens
Source: CellMarker 2.0
Tissue: Blood vessel
Condition: normal

Marker genes (2):
- KDR (kinase insert domain receptor): reported as VEGFR2; experiment (PMID 31141696)
- PECAM1 (platelet and endothelial cell adhesion molecule 1): reported as CD31; experiment (PMID 31141696)

Cell type: Endocrine cell, Blood vessel
Cell Ontology: CL:0000163
Papers: Single-Cell Transcriptional Profiling of Aortic Endothelium Identifies a Hierarchy from Endovascular Progenitors to Differentiated Cells. Cell reports 2019 (PMID 31141696)
